Transcription factor: INTS13 (integrator complex subunit 13)
Organism: Homo sapiens
Source: TFLink, small- and large-scale evidence (part 2 of 4)

Targets, continued:
EIF2S2, EIF2S3, EIF3A, EIF3B, EIF3D, EIF3E, EIF3F, EIF3G, EIF3H, EIF3I, EIF3J, EIF3K, EIF3L, EIF3M, EIF4A1, EIF4A2, EIF4A3, EIF4B, EIF4E, EIF4E2, EIF4E3, EIF4EBP2, EIF4EBP3, EIF4ENIF1, EIF4G1,
EIF4G2, EIF4G3, EIF4H, EIF5, EIF5A, EIF5A2, EIF5B, EIF6, EIPR1, ELAC1, ELAC2, ELAPOR1, ELAPOR2, ELAVL1, ELAVL2, ELF1, ELF2, ELF3, ELF4, ELFN2, ELK1, ELK3, ELK4, ELL, ELL2,
ELL3, ELMO1, ELMO2, ELMOD2, ELMOD3, ELOA, ELOA3DP, ELOB, ELOC, ELOF1, ELOVL1, ELOVL4, ELOVL5, ELOVL6, ELOVL7, ELP1, ELP2, ELP3, ELP4, ELP5, ELP6, EMB, EMC1, EMC10, EMC2,
EMC3, EMC4, EMC6, EMC7, EMC8, EMC9, EME1, EME2, EMG1, EMID1, EMILIN2, EML2, EML3, EML4, EML5, EML6, EMP1, EMP2, EMP3, EMSY, ENAH, ENC1, ENDOD1, ENDOG, ENDOV,
ENG, ENGASE, ENKD1, ENKUR, ENO1, ENO2, ENO3, ENOPH1, ENOSF1, ENOX2, ENPP2, ENPP3, ENPP4, ENSA, ENTPD1, ENTPD4, ENTPD6, ENTPD7, ENTPD8, ENTR1, ENTREP3, EOGT, EOLA1, EOMES, EP300,
EP400, EP400P1, EPAS1, EPB41, EPB41L3, EPB41L4A, EPB41L4B, EPB41L5, EPC1, EPC2, EPCAM, EPDR1, EPG5, EPHA1, EPHA2, EPHA6, EPHB6, EPHX1, EPM2A, EPM2AIP1, EPN1, EPOR, EPRS1, EPS15, EPS15L1,
EPS8, EPS8L1, EPS8L2, ERAL1, ERAP1, ERBB2, ERBB3, ERBIN, ERC1, ERCC1, ERCC2, ERCC3, ERCC4, ERCC5, ERCC6, ERCC6L, ERCC6L2, ERCC8, ERF, ERG, ERG28, ERGIC1, ERGIC2, ERGIC3, ERH,
ERI1, ERI2, ERI3, ERICH1, ERICH3, ERICH6, ERLEC1, ERLIN1, ERLIN2, ERLN, ERMAP, ERMARD, ERMP1, ERN1, ERO1A, ERO1B, ERP29, ERP44, ERV3-1, ERVFRD-1, ERVK3-1, ESAM, ESCO1, ESCO2, ESD,
ESF1, ESPL1, ESR2, ESRP2, ESRRA, ESS2, ESYT1, ESYT2, ETAA1, ETF1, ETFA, ETFB, ETFBKMT, ETFDH, ETFRF1, ETHE1, ETNK1, ETS1, ETS2, ETV1, ETV2, ETV3, ETV4, ETV5, ETV6,
EVA1B, EVI2A, EVI5, EVL, EVPL, EVPLL, EWSR1, EXD2, EXD3, EXO1, EXOC1, EXOC2, EXOC3, EXOC4, EXOC5, EXOC6, EXOC7, EXOC8, EXOG, EXOSC1, EXOSC10, EXOSC2, EXOSC3, EXOSC4, EXOSC5,
EXOSC6, EXOSC7, EXOSC8, EXOSC9, EXPH5, EXT2, EXTL2, EXTL3, EYA3, EZH1, EZH2, EZR, F11R, F12, F2RL3, F3, F5, F8, FAABTP, FAAP100, FAAP20, FAAP24, FABP3, FABP5, FADD,
FADS1, FADS2, FAF1, FAF2, FAH, FAHD1, FAHD2A, FAIM, FAM107B, FAM110A, FAM110C, FAM111A, FAM114A2, FAM117A, FAM117B, FAM120A, FAM120AOS, FAM120B, FAM120C, FAM124B, FAM133B, FAM135A, FAM13A, FAM13B, FAM149B1,
FAM151B, FAM161A, FAM161B, FAM162A, FAM168A, FAM168B, FAM171A2, FAM171B, FAM174A, FAM174B, FAM174C, FAM177A1, FAM182B, FAM185A, FAM187A, FAM193A, FAM193B, FAM199X, FAM204A, FAM20B, FAM216A, FAM217B, FAM219A, FAM219B, FAM220A,
FAM222A, FAM222B, FAM227A, FAM227B, FAM228B, FAM229B, FAM234A, FAM234B, FAM241A, FAM32A, FAM3A, FAM3C, FAM43A, FAM47E, FAM50A, FAM53B, FAM53C, FAM76A, FAM76B, FAM78A, FAM78B, FAM81A, FAM86B1, FAM86C1P, FAM89A,
FAM89B, FAM8A1, FAM90A1, FAM91A1, FANCA, FANCB, FANCC, FANCD2, FANCE, FANCG, FANCI, FANCL, FANCM, FANK1, FAR1, FAR2, FARP2, FARS2, FARSA, FARSB, FAS, FASN, FASTK, FASTKD1, FASTKD2,
FASTKD3, FASTKD4, FASTKD5, FAT1, FAU, FAXDC2, FBF1, FBH1, FBL, FBLN1, FBN2, FBN3, FBP1, FBRS, FBRSL1, FBXL12, FBXL13, FBXL14, FBXL15, FBXL16, FBXL17, FBXL18, FBXL19, FBXL2, FBXL20,
FBXL3, FBXL5, FBXL6, FBXL8, FBXL9P, FBXO11, FBXO15, FBXO16, FBXO2, FBXO21, FBXO22, FBXO24, FBXO25, FBXO27, FBXO28, FBXO3, FBXO30, FBXO31, FBXO32, FBXO33, FBXO34, FBXO36, FBXO38, FBXO4, FBXO41,
FBXO42, FBXO43, FBXO45, FBXO46, FBXO48, FBXO5, FBXO6, FBXO7, FBXO9, FBXW11, FBXW2, FBXW4, FBXW5, FBXW7, FBXW8, FBXW9, FCER1G, FCF1, FCGR1BP, FCGR2A, FCGRT, FCHO1, FCHO2, FCHSD1, FCHSD2,
FCMR, FCRLB, FCSK, FDFT1, FDPS, FDX1, FDX2, FDXACB1, FDXR, FECH, FEM1A, FEM1B, FEN1, FER, FERMT1, FERMT2, FERMT3, FERRY3, FES, FFAR2, FGD1, FGD4, FGD6, FGF1, FGF18,
FGF5, FGF9, FGFBP3, FGFR1, FGFR1OP2, FGFR4, FGFRL1, FGGY, FGL2, FGR, FH, FHAD1, FHIP1B, FHIP2A, FHIT, FHL3, FHOD1, FIBP, FICD, FIG4, FIGNL1, FILIP1L, FIP1L1, FIRRM, FIS1,
FITM2, FIZ1, FJX1, FKBP14, FKBP15, FKBP1A, FKBP2, FKBP3, FKBP4, FKBP5, FKBP7, FKBP8, FKBP9, FKBPL, FKRP, FKTN, FLAD1, FLCN, FLI1, FLII, FLNA, FLNB, FLOT1, FLOT2, FLT3,
FLT3LG, FLT4, FLVCR1, FLVCR2, FLYWCH1, FLYWCH2, FMC1, FMN1, FMNL1, FMNL2, FMNL3, FMO4, FMO5, FMR1, FN3KRP, FNBP1, FNBP1L, FNBP4, FNDC3A, FNDC3B, FNDC7, FNIP1, FNIP2, FNTA, FNTB,
FOCAD, FOS, FOSB, FOSL1, FOSL2, FOXA3, FOXC1, FOXD1, FOXJ2, FOXJ3, FOXK1, FOXK2, FOXM1, FOXN2, FOXN3, FOXN4, FOXO1, FOXO3, FOXO4, FOXO6, FOXP1, FOXP4, FOXRED1, FOXRED2, FPGS,
FPGT, FRA10AC1, FRAS1, FRAT1, FRAT2, FRG1, FRMD3, FRMD4B, FRMD6, FRMD8, FRRS1, FRS2, FRS3, FRY, FRYL, FSAF1, FSCN1, FSD1L, FSD2, FSIP1, FST, FSTL3, FTCDNL1, FTH1, FTL,
FTO, FTSJ1, FTSJ3, FUBP1, FUBP3, FUCA1, FUCA2, FUNDC1, FUNDC2, FUOM, FURIN, FUS, FUT4, FUT7, FUT8, FUZ, FXN, FXR1, FXYD2, FXYD7, FYB1, FYCO1, FYN, FYRD1, FYTTD1,
FZD1, FZD2, FZD3, FZD4, FZD5, FZD6, FZD7, FZR1, G2E3, G3BP1, G3BP2, G6PC3, G6PD, GAA, GAB1, GAB2, GAB3, GABARAP, GABARAPL1, GABARAPL2, GABBR2, GABPA, GABPB1, GABPB2, GAD1,
GADD45A, GADD45B, GADD45G, GADD45GIP1, GAK, GAL, GALE, GALK1, GALK2, GALNS, GALNT1, GALNT10, GALNT11, GALNT12, GALNT14, GALNT2, GALNT4, GALNT6, GALNT7, GALT, GAN, GANAB, GANC, GAPDH, GAPT,
GAPVD1, GAR1, GAREM1, GARIN5A, GARNL3, GARRE1, GARS1, GART, GAS1, GAS2, GAS2L1, GAS7, GATA2, GATA6, GATAD1, GATAD2A, GATAD2B, GATB, GATC, GATD1, GATD3B, GATM, GBA1, GBA2, GBF1,
GBGT1, GBX2, GCA, GCAT, GCC1, GCC2, GCDH, GCFC2, GCH1, GCHFR, GCLC, GCLM, GCN1, GCNT1, GCNT2, GCSAM, GCSAML, GCSH, GDAP1, GDAP2, GDF11, GDF15, GDF3, GDF5, GDF9,
GDI1, GDI2, GDPD1, GDPD5, GDPGP1, GEM, GEMIN2, GEMIN5, GEMIN6, GEMIN7, GEMIN8, GEN1, GET1, GET3, GET4, GFER, GFI1, GFI1B, GFM1, GFM2, GFOD1, GFOD2, GFPT1, GFUS, GGA1,
GGA2, GGA3, GGACT, GGCT, GGCX, GGH, GGNBP2, GGPS1, GGT1, GGT5, GGT7, GHDC, GHITM, GHRL, GID4, GID8, GIGYF2, GIMAP1, GIMAP1-GIMAP5, GIMAP2, GIMAP5, GIMAP6, GIN1, GINM1, GINS1,
GINS2, GINS3, GINS4, GIPC1, GIPC2, GIT1, GIT2, GJA3, GK, GK5, GKAP1, GLA, GLB1, GLB1L, GLCCI1, GLCE, GLE1, GLG1, GLI1, GLI4, GLIPR1, GLIPR1L2, GLIPR2, GLMN, GLMP,
GLO1, GLOD4, GLP2R, GLRA3, GLRX2, GLRX3, GLRX5, GLS, GLT8D1, GLT8D2, GLTP, GLUD1, GLUL, GLYATL2, GLYCTK, GLYR1, GM2A, GMCL1, GMDS, GMEB1, GMEB2, GMFB, GMFG, GMNN, GMPPA,
GMPPB, GMPR, GMPR2, GMPS, GNA11, GNA12, GNA13, GNAI1, GNAI2, GNAI3, GNAQ, GNAS, GNAZ, GNB1, GNB1L, GNB2, GNB4, GNB5, GNE, GNG10, GNG12, GNG2, GNG5, GNGT2, GNL1,
GNL2, GNL3, GNL3L, GNPAT, GNPDA1, GNPDA2, GNPNAT1, GNPTG, GNS, GOLGA1, GOLGA2, GOLGA3, GOLGA4, GOLGA5, GOLGA7, GOLGA8A, GOLGA8B, GOLGB1, GOLIM4, GOLM1, GOLM2, GOLPH3, GOLPH3L, GOLT1B, GON4L,
GON7, GOPC, GORAB, GORASP1, GORASP2, GOSR1, GOSR2, GOT1, GOT2, GPA33, GPAA1, GPALPP1, GPAM, GPANK1, GPAT3, GPAT4, GPATCH11, GPATCH2, GPATCH2L, GPATCH3, GPATCH4, GPATCH8, GPBP1, GPBP1L1, GPC1,
GPC2, GPCPD1, GPD1L, GPD2, GPHN, GPHRA, GPHRB, GPI, GPKOW, GPLD1, GPN1, GPN2, GPN3, GPNMB, GPR107, GPR108, GPR132, GPR137, GPR137B, GPR137C, GPR141, GPR146, GPR155, GPR157, GPR160,
GPR180, GPR183, GPR19, GPR21, GPR27, GPR3, GPR34, GPR35, GPR63, GPR84, GPR85, GPRASP3, GPRC5A, GPRC5C, GPRIN1, GPRIN3, GPS2, GPSM2, GPSM3, GPT2, GPX1, GPX4, GPX8, GRAMD1A, GRAMD1B,
GRAMD1C, GRAMD4, GRAP2, GRB10, GRB2, GREB1, GREB1L, GRHL1, GRHL3, GRHPR, GRID2, GRIFIN, GRINA, GRIP1, GRIPAP1, GRK2, GRK3, GRK4, GRK5, GRK6, GRN, GRPEL1, GRPEL2, GRSF1, GRWD1,
GSAP, GSDMA, GSDMD, GSDME, GSE1, GSG1, GSK3A, GSK3B, GSKIP, GSN, GSPT1, GSR, GSS, GSTA4, GSTCD, GSTK1, GSTM2, GSTM4, GSTO1, GSTO2, GSTP1, GTF2A1, GTF2A2, GTF2B, GTF2E1,
GTF2E2, GTF2F1, GTF2F2, GTF2H1, GTF2H2C, GTF2H3, GTF2H4, GTF2H5, GTF2I, GTF2IRD1, GTF3A, GTF3C1, GTF3C2, GTF3C3, GTF3C4, GTF3C5, GTF3C6, GTPBP1, GTPBP10, GTPBP2, GTPBP3, GTPBP4, GTPBP6, GTPBP8, GTSE1,
GTSF1, GUCD1, GUCY1A2, GUF1, GUK1, GUSB, GVQW3, GXYLT1, GYG1, GYPC, GYS1, GZF1, H1-10, H1-2, H1-3, H1-4, H1-5, H2AC11, H2AC12, H2AC20, H2AC21, H2AC25, H2AC4, H2AC6, H2AC7,
H2AX, H2AZ1, H2AZ2, H2BC11, H2BC12, H2BC13, H2BC15, H2BC17, H2BC18, H2BC21, H2BC26, H2BC3, H2BC4, H2BC5, H3-3A, H3C1, H3C15, H4C1, H6PD, HAAO, HABP4, HACD1, HACD2, HACD3, HACE1,
HACL1, HACL2, HADH, HADHA, HADHB, HAGH, HAGHL, HAMP, HAPSTR1, HARBI1, HARS1, HARS2, HASPIN, HAT1, HAUS1, HAUS2, HAUS3, HAUS4, HAUS5, HAUS6, HAUS7, HAUS8, HAVCR2, HAX1, HBEGF,
HBP1, HBS1L, HCAR2, HCCS, HCFC1, HCFC1R1, HCFC2, HCK, HCLS1, HCN3, HCST, HDAC1, HDAC10, HDAC2, HDAC4, HDAC5, HDAC6, HDAC7, HDAC8, HDDC2, HDDC3, HDGF, HDGFL2, HDHD2, HDHD5,
HDIP1, HDLBP, HEATR1, HEATR4, HEATR5A, HEATR5B, HEBP1, HEBP2, HECA, HECTD1, HECTD2, HECTD3, HECTD4, HECW2, HEG1, HELB, HELLS, HELQ, HELZ, HELZ2, HEMK1, HEMK2, HENMT1, HERC1, HERC3,
HERC4, HERC5, HERC6, HERPUD1, HERPUD2, HES1, HES4, HES6, HEXA, HEXB, HEXD, HEXIM1, HEXIM2, HEY1, HFE, HGD, HGH1, HGS, HGSNAT, HHAT, HHEX, HIBADH, HIBCH, HIC1, HIC2,
HID1, HIF1A, HIF1AN, HIGD1A, HIGD2A, HIGD2B, HIKESHI, HILPDA, HINFP, HINT1, HINT2, HINT3, HIP1, HIPK1, HIPK2, HIPK3, HIRA, HIRIP3, HIVEP1, HIVEP2, HIVEP3, HJURP, HJV, HK1, HK2,
HLA-B, HLA-C, HLA-DMA, HLA-DMB, HLA-DPA1, HLA-DRB1, HLCS, HLF, HLX, HM13, HMBOX1, HMBS, HMCES, HMCN2, HMG20A, HMG20B, HMGA1, HMGA2, HMGB1, HMGB2, HMGCL, HMGCR, HMGCS1, HMGN1, HMGN2,
HMGN3, HMGN4, HMGXB3, HMGXB4, HMMR, HMOX1, HMOX2, HMSD, HNRNPA0, HNRNPA1, HNRNPA2B1, HNRNPA3, HNRNPAB, HNRNPC, HNRNPD, HNRNPDL, HNRNPF, HNRNPH1, HNRNPH2, HNRNPH3, HNRNPK, HNRNPL, HNRNPLL, HNRNPM, HNRNPR,
HNRNPU, HNRNPUL1, HNRNPUL2, HNRNPUL2-BSCL2, HOMER1, HOMER2, HOMER3, HOMEZ, HOOK1, HOOK2, HOXA1, HOXA10, HOXA11, HOXA13, HOXA3, HOXA4, HOXA5, HOXA6, HOXA7, HOXA9, HOXB3, HOXB6, HOXB7, HOXB9, HOXC10,
HOXC11, HOXC13, HOXC4, HOXC5, HOXC6, HOXC9, HOXD11, HOXD13, HOXD3, HOXD8, HOXD9, HP1BP3, HPCAL1, HPDL, HPF1, HPGD, HPN, HPRT1, HPS1, HPS3, HPS4, HPS5, HPS6, HPSE, HPX,
HRAS, HRCT1, HRH1, HROB, HS1BP3, HS2ST1, HS3ST3B1, HS6ST1, HS6ST3, HSBP1, HSCB, HSD11B1L, HSD11B2, HSD17B10, HSD17B11, HSD17B12, HSD17B14, HSD17B4, HSD17B6, HSD17B7, HSD17B8, HSDL1, HSDL2, HSF1, HSF2,
HSF2BP, HSF4, HSH2D, HSP90AA1, HSP90AB1, HSP90B1, HSPA13, HSPA14, HSPA1A, HSPA1B, HSPA1L, HSPA2, HSPA4, HSPA4L, HSPA5, HSPA6, HSPA8, HSPA9, HSPB1, HSPB6, HSPB7, HSPB8, HSPB9, HSPBAP1, HSPBP1,
HSPD1, HSPE1, HSPE1-MOB4, HSPH1, HTATIP2, HTATSF1, HTD2, HTR5A, HTRA2, HTT, HUS1, HVCN1, HYAL2, HYAL3, HYCC1, HYCC2, HYI, HYLS1, HYOU1, HYPK, IARS1, IARS2, IBA57, IBTK, ICA1,
ICA1L, ICAM1, ICAM2, ICAM3, ICAM5, ICE1, ICE2, ICMT, ID1, ID2, ID3, IDE, IDH1, IDH2, IDH3A, IDH3B, IDH3G, IDI1, IDNK, IDS, IDUA, IER2, IER3, IER3IP1, IER5,
IER5L, IFFO2, IFI16, IFI27, IFI27L1, IFI27L2, IFI30, IFI35, IFI6, IFIH1, IFIT2, IFIT3, IFIT5, IFITM2, IFNAR1, IFNAR2, IFNGR1, IFNGR2, IFRD1, IFRD2, IFT122, IFT140, IFT172, IFT20, IFT22,
IFT25, IFT27, IFT38, IFT43, IFT52, IFT54, IFT56, IFT57, IFT70A, IFT70B, IFT74, IFT80, IFT81, IFT88, IFTAP, IGBP1, IGDCC4, IGF1R, IGF2BP1, IGF2BP3, IGF2R, IGFBP4, IGFBP6, IGFBP7, IGFL4,
IGFLR1, IGFN1, IGHMBP2, IGKC, IGLL1, IGLV1-47, IGLV3-19, IGSF22, IGSF3, IGSF6, IGSF8, IK, IKBIP, IKBKB, IKBKE, IKBKG, IKZF1, IKZF2, IKZF4, IKZF5, IL10, IL10RA, IL10RB, IL12A, IL16,
IL17D, IL17RA, IL17RE, IL18, IL18BP, IL18R1, IL1B, IL1R1, IL1RAP, IL1RN, IL21R, IL23A, IL2RG, IL33R, IL3RA, IL4I1, IL4R, IL5, IL5RA, IL6, IL6R, IL6ST, ILDR2, ILF2, ILF3,
ILK, ILKAP, ILRUN, IMMP1L, IMMP2L, IMMT, IMP3, IMP4, IMPA1, IMPA2, IMPACT, IMPDH1, IMPDH2, INAFM1, INAVA, INCA1, INCENP, INF2, ING1, ING2, ING3, ING4, ING5, INHA, INHBA,
INIP, INKA1, INKA2, INO80, INO80B, INO80B-WBP1, INO80C, INO80D, INO80E, INPP4A, INPP4B, INPP5A, INPP5B, INPP5D, INPP5E, INPP5F, INPP5J, INPP5K, INPPL1, INSIG1, INSIG2, INSL4, INSR, INTS1, INTS10,
INTS11, INTS12, INTS13, INTS14, INTS15, INTS2, INTS3, INTS4, INTS5, INTS6, INTS6L, INTS7, INTS9, INTU, INVS, IP6K1, IP6K2, IPMK, IPO11, IPO13, IPO4, IPO5, IPO7, IPO8, IPO9,
IPPK, IQCB1, IQCC, IQCE, IQCH, IQCK, IQGAP1, IQGAP2, IQGAP3, IQSEC1, IQUB, IRAG2, IRAK1, IRAK1BP1, IRAK3, IRAK4, IREB2, IRF1, IRF2, IRF2BP1, IRF2BP2, IRF2BPL, IRF3, IRF5, IRF7,
IRF9, IRGQ, IRS1, IRS2, IRX5, ISCA1, ISCA2, ISCU, ISG15, ISG20, ISG20L2, ISL2, ISLR2, ISOC1, ISOC2, IST1, ISY1, ITCH, ITFG1, ITGA2, ITGA2B, ITGA4, ITGA5, ITGA6, ITGA7,
ITGAE, ITGAL, ITGAM, ITGAV, ITGAX, ITGB1, ITGB1BP1, ITGB2, ITGB3, ITGB3BP, ITGB4, ITGB5, ITGB8, ITIH1, ITK, ITM2A, ITM2B, ITM2C, ITPA, ITPK1, ITPKA, ITPKB, ITPKC, ITPR1, ITPR2,
ITPR3, ITPRID2, ITPRIP, ITPRIPL2, ITSN1, ITSN2, IVD, IVNS1ABP, IWS1, IYD, IZUMO1, IZUMO4, JADE1, JADE2, JADE3, JAG1, JAG2, JAGN1, JAK1, JAK2, JAML, JARID2, JDP2, JKAMP, JMJD1C,
JMJD4, JMJD6, JMJD7, JMJD8, JMY, JOSD1, JOSD2, JPH1, JPT1, JRK, JRKL, JSRP1, JTB, JUN, JUNB, JUND, JUP, KANK1, KANK2, KANSL1, KANSL1L, KANSL2, KANSL3, KARS1, KAT14,
KAT2A, KAT2B, KAT5, KAT6A, KAT6B, KAT7, KAT8, KATNA1, KATNAL2, KATNB1, KATNBL1, KATNIP, KAZALD1, KBTBD11, KBTBD2, KBTBD3, KBTBD4, KBTBD6, KBTBD7, KBTBD8, KCMF1, KCNAB2, KCNC4, KCNE1, KCNG3,
KCNH3, KCNH4, KCNIP2, KCNJ11, KCNJ2, KCNJ4, KCNJ5-AS1, KCNK1, KCNK5, KCNMB4, KCNN2, KCNN4, KCNQ2, KCNQ4, KCTD1, KCTD10, KCTD12, KCTD13, KCTD15, KCTD16, KCTD17, KCTD18, KCTD2, KCTD20, KCTD21,
KCTD3, KCTD5, KCTD6, KCTD7, KCTD9, KDELR1, KDELR2, KDELR3, KDM1A, KDM1B, KDM2A, KDM2B, KDM3A, KDM3B, KDM4A, KDM4B, KDM4C, KDM4D, KDM5A, KDM5B, KDM5C, KDM6A, KDM6B, KDM7A, KDM8,
KDSR, KEAP1, KGD4, KHDC1, KHDC4, KHDRBS1, KHK, KHNYN, KHSRP, KIAA0040, KIAA0232, KIAA0319, KIAA0319L, KIAA0513, KIAA0586, KIAA0753, KIAA0825, KIAA0930, KIAA1143, KIAA1191, KIAA1328, KIAA1586, KIAA1671, KIAA1958, KIAA2013,
KICS2, KIDINS220, KIF11, KIF13A, KIF13B, KIF14, KIF15, KIF16B, KIF18A, KIF1B, KIF1C, KIF20A, KIF21A, KIF21B, KIF22, KIF23, KIF26B, KIF27, KIF2A, KIF2C, KIF3A, KIF3B, KIF3C, KIF4A, KIF5B,
KIF9, KIFAP3, KIFBP, KIFC1, KIFC2, KIFC3, KIN, KIRREL1, KITLG, KIZ, KLC1, KLC2, KLC4, KLF10, KLF11, KLF13, KLF15, KLF16, KLF2, KLF3, KLF4, KLF5, KLF6, KLF7, KLHDC1,
KLHDC10, KLHDC2, KLHDC3, KLHDC4, KLHDC9, KLHL11, KLHL12, KLHL17, KLHL18, KLHL2, KLHL20, KLHL21, KLHL22, KLHL23, KLHL24, KLHL25, KLHL26, KLHL27, KLHL28, KLHL32, KLHL35, KLHL36, KLHL42, KLHL5, KLHL6,
KLHL7, KLHL8, KLHL9, KLLN, KLRG1, KLRK1, KMO, KMT2A, KMT2B, KMT2C, KMT2D, KMT2E, KMT5A, KMT5B, KMT5C, KNL1, KNOP1, KNSTRN, KNTC1, KPNA1, KPNA2, KPNA3, KPNA4, KPNA5, KPNA6,
KPNA7, KPNB1, KPTN, KRABD4, KRABD5, KRAS, KRCC1, KREMEN2, KRI1, KRIT1, KRR1, KRT10, KRT10-AS1, KRT18, KRT5, KRT7, KRT8, KRT80, KRTAP4-2, KRTAP4-4, KRTAP4-6, KRTCAP2, KTI12, KTN1, KXD1,
KYAT1, KYAT3, KYNU, L2HGDH, L3HYPDH, L3MBTL2, L3MBTL3, LACC1, LACTB, LACTB2, LAGE3, LAIR1, LAMB1, LAMB2, LAMC1, LAMP1, LAMTOR1, LAMTOR2, LAMTOR3, LAMTOR4, LAMTOR5, LANCL1, LANCL2, LAP3, LAPTM4A,
LAPTM4B, LAPTM5, LARP1, LARP1B, LARP4, LARP4B, LARP7, LARS1, LARS2, LAS1L, LASP1, LAT, LAT2, LATS1, LATS2, LBH, LBHD1, LBR, LCA5, LCA5L, LCK, LCLAT1, LCMT1, LCMT2, LCN15,
LCN2, LCOR, LCORL, LCP1, LCP2, LDAF1, LDAH, LDB1, LDHA, LDHAL6A, LDHB, LDHD, LDLR, LDLRAD3, LDLRAD4, LDLRAP1, LEF1, LEFTY2, LEKR1, LEMD1, LEMD2, LEMD3, LENG1, LENG8, LEO1,
LEPR, LEPROT, LEPROTL1, LETM1, LETM2, LETMD1, LFNG, LGALS1, LGALS12, LGALS2, LGALS3BP, LGALS8, LGALSL, LGI1, LGI4, LGR4, LHB, LHFPL2, LHFPL5, LHPP, LHX1, LHX4, LHX6, LIAS, LIAT1,
LIFR, LIG1, LIG3, LIG4, LILRA1, LILRA2, LILRA5, LILRB2, LILRB4, LIMA1, LIMCH1, LIMD1, LIMD2, LIME1, LIMK1, LIMK2, LIMS1, LIN28B, LIN37, LIN52, LIN54, LIN7A, LIN7B, LIN7C, LIN9,
LINC02694, LINC03040, LINS1, LIPA, LIPT1, LIPT2, LITAF, LIX1L, LLGL2, LLPH, LMAN1, LMAN1L, LMAN2, LMAN2L, LMBR1, LMBR1L, LMBRD1, LMBRD2, LMF1, LMF2, LMLN, LMNA, LMNB1, LMNTD2, LMO1,
LMO2, LMO4, LMO7, LMTK1, LMTK2, LNP1, LNPEP, LNPK, LNX1, LNX2, LOC102724159, LOC102724594, LOC441493, LOC645967, LOC730098, LONP1, LONP2, LONRF1, LONRF3, LOX, LOXL3, LPAR6, LPCAT1, LPCAT2, LPCAT3,
LPCAT4, LPGAT1, LPIN1, LPIN2, LPP, LPXN, LRATD2, LRBA, LRCH1, LRCH3, LRCH4, LRFN4, LRFN5, LRIF1, LRIG1, LRIG2, LRIG3, LRMDA, LRP10, LRP11, LRP12, LRP2BP, LRP3, LRP5L, LRP6,
LRP8, LRPAP1, LRPPRC, LRR1, LRRC1, LRRC10B, LRRC14, LRRC20, LRRC23, LRRC25, LRRC27, LRRC28, LRRC32, LRRC34, LRRC37A3, LRRC37B, LRRC40, LRRC41, LRRC42, LRRC45, LRRC46, LRRC47, LRRC49, LRRC56, LRRC57,
LRRC58, LRRC59, LRRC63, LRRC74B, LRRC8A, LRRC8B, LRRC8C, LRRC8D, LRRCC1, LRRFIP1, LRRFIP2, LRRIQ3, LRRK1, LRRK2, LRRTM3, LRSAM1, LRTM2, LRTOMT, LRWD1, LSG1, LSM1, LSM10, LSM11, LSM12, LSM14A,
LSM14B, LSM2, LSM4, LSM5, LSM6, LSM7, LSM8, LSP1, LSS, LST1, LTA4H, LTAP1, LTB4R, LTBP1, LTBP3, LTBP4, LTBR, LTC4S, LTN1, LTO1, LTV1, LUC7L, LUC7L2, LUC7L3, LUZP1,
LY6G5C, LY6K, LY75, LY96, LYAR, LYL1, LYN, LYPD3, LYPLA1, LYPLA2, LYPLAL1, LYRM1, LYRM2, LYRM4, LYRM7, LYRM9, LYSET, LYSMD1, LYSMD3, LYSMD4, LYST, LYZ, LZIC, LZTFL1, LZTR1,
LZTS2, LZTS3, M1AP, M6PR, MACC1, MACF1, MACIR, MACO1, MACROD1, MACROD2, MACROH2A1, MAD1L1, MAD2L1, MAD2L1BP, MAD2L2, MADCAM1, MADD, MAEA, MAEL, MAF, MAF1, MAFB, MAFF, MAFG, MAFK,
MAG, MAGEA12, MAGEB2, MAGED2, MAGEF1, MAGI1, MAGI3, MAGIX, MAGOH, MAGOHB, MAGT1, MAIP1, MAK, MAK16, MALSU1, MALT1, MAML1, MAML2, MAML3, MAMLD1, MAN1A2, MAN1B1, MAN1C1, MAN2A2, MAN2B1,
MAN2B2, MAN2C1, MANBA, MANBAL, MANEA, MANEAL, MANF, MAP1A, MAP1LC3B, MAP1LC3B2, MAP1S, MAP2K1, MAP2K2, MAP2K3, MAP2K4, MAP2K5, MAP2K6, MAP2K7, MAP3K1, MAP3K10, MAP3K11, MAP3K12, MAP3K13, MAP3K14, MAP3K15,
MAP3K2, MAP3K20, MAP3K21, MAP3K3, MAP3K4, MAP3K5, MAP3K6, MAP3K7, MAP3K7CL, MAP3K8, MAP3K9, MAP4, MAP4K1, MAP4K2, MAP4K3, MAP4K4, MAP4K5, MAP6D1, MAP7D1, MAP7D3, MAP9, MAPDA, MAPK1, MAPK10, MAPK12,
MAPK13, MAPK14, MAPK1IP1L, MAPK3, MAPK6, MAPK7, MAPK8, MAPK8IP1, MAPK8IP3, MAPK9, MAPKAP1, MAPKAPK2, MAPKAPK3, MAPKAPK5, MAPKBP1, MAPRE1, MAPRE2, MAPRE3, MAPT, MARCHF10, MARCHF2, MARCHF3, MARCHF5, MARCHF6, MARCHF7,
MARCHF8, MARCKS, MARCKSL1, MARF1, MARK1, MARK2, MARK3, MARK4, MARS1, MARS2, MARVELD1, MASP2, MAST1, MAST2, MAST3, MAST4, MASTL, MAT2A, MAT2B, MATCAP1, MATCAP2, MATK, MATN1, MATR3, MAU2,
MAVS, MAX, MAZ, MBD1, MBD2, MBD3, MBD3L1, MBD4, MBD5, MBD6, MBIP, MBLAC1, MBLAC2, MBNL1, MBNL3, MBOAT1, MBOAT2, MBOAT7, MBP, MBTD1, MBTPS1, MC5R, MCAT, MCC, MCCC1,
MCCC2, MCEE, MCEMP1, MCF2L2, MCFD2, MCIDAS, MCL1, MCM2, MCM3, MCM3AP, MCM4, MCM5, MCM6, MCM7, MCM8, MCM9, MCMBP, MCOLN1, MCPH1, MCRIP1, MCRIP2, MCRS1, MCTP1, MCTP2, MCTS1,
MCU, MCUB, MCUR1, MDC1, MDFIC, MDH1, MDH1B, MDH2, MDK, MDM2, MDM4, MDN1, MDP1, ME1, ME2, MEA1, MEAF6, MEAK7, MECP2, MECR, MED1, MED10, MED11, MED12, MED12L,
MED13, MED13L, MED14, MED15, MED16, MED17, MED18, MED19, MED20, MED21, MED22, MED23, MED24, MED25, MED26, MED27, MED28, MED29, MED30, MED31, MED4, MED6, MED7, MED8, MED9,
MEF2A, MEF2B, MEF2C, MEF2D, MEFV, MEGF6, MEGF8, MEGF9, MEI1, MEIG1, MEIS1, MEIS2, MELK, MELTF, MEMO1, MEN1, MEPCE, MESD, METAP1, METAP1D, METAP2, METRNL, METTL1, METTL13, METTL14,
METTL15, METTL16, METTL17, METTL18, METTL21A, METTL22, METTL23, METTL25, METTL25B, METTL26, METTL27, METTL2A, METTL2B, METTL3, METTL4, METTL5, METTL6, METTL8, METTL9, MEX3B, MEX3C, MEX3D, MFAP1, MFAP3, MFAP3L,
MFAP4, MFF, MFHAS1, MFN1, MFN2, MFNG, MFSD1, MFSD11, MFSD12, MFSD2A, MFSD6, MFSD8, MGA, MGAM2, MGAT1, MGAT2, MGAT4A, MGAT4B, MGAT5, MGLL, MGME1, MGP, MGRN1, MGST1, MGST2,
MGST3, MIA2, MIA3, MIB1, MIB2, MICAL1, MICAL2, MICAL3, MICALL1, MICB, MICOS10, MICOS10-NBL1, MICOS13, MICU1, MICU2, MID1IP1, MIDEAS, MIDN, MIEF1, MIEF2, MIEN1, MIER1, MIER3, MIF, MIF4GD,
MIGA1, MIGA2, MIIP, MILR1, MIMS1, MINDY1, MINDY2, MINDY3, MINK1, MINPP1, MIOS, MIPEP, MIPOL1, MIS12, MIS18A, MIS18BP1, MISFA, MISO1, MITD1, MITF, MIX23, MKI67, MKKS, MKLN1, MKNK1,
MKNK2, MKRN1, MKRN2, MKRN3, MKS1, MLC1, MLEC, MLF2, MLH1, MLH3, MLKL, MLLT1, MLLT10, MLLT3, MLLT6, MLST8, MLX, MLXIP, MLYCD, MMAA, MMAB, MMACHC, MMADHC, MMD, MMGT1,
MMP11, MMP24OS, MMP25, MMP7, MMS19, MMS22L, MMUT, MN1, MNAT1, MND1, MNDA, MNMIP1, MNT, MOAP1, MOB1A, MOB1B, MOB3A, MOB3C, MOB4, MOCS2, MOCS3, MOGS, MOK, MON1A, MON1B,
MON2, MORC2, MORC3, MORF4L1, MORF4L2, MORN1, MORN2, MORN4, MORN5, MOSPD1, MOSPD2, MOSPD3, MOV10, MOV10L1, MPC1, MPC2, MPDU1, MPG, MPHOSPH10, MPHOSPH6, MPHOSPH8, MPHOSPH9, MPI, MPLKIP, MPND,
MPO, MPP1, MPPE1, MPRIP, MPV17, MPV17L2, MPZ, MPZL1, MPZL3, MR1, MRAS, MRC1, MRC2, MRE11, MREG, MRFAP1, MRFAP1L1, MRGBP, MRI1, MRM1, MRM2, MRM3, MRNIP, MRO, MROH1,
MROH6, MROH7, MROH8, MRPL1, MRPL10, MRPL11, MRPL12, MRPL13, MRPL14, MRPL15, MRPL16, MRPL17, MRPL18, MRPL19, MRPL2, MRPL20, MRPL21, MRPL22, MRPL24, MRPL27, MRPL3, MRPL30, MRPL32, MRPL33, MRPL34,
MRPL35, MRPL36, MRPL37, MRPL38, MRPL39, MRPL4, MRPL40, MRPL41, MRPL42, MRPL44, MRPL45, MRPL46, MRPL47, MRPL48, MRPL49, MRPL50, MRPL51, MRPL52, MRPL53, MRPL54, MRPL55, MRPL57, MRPL58, MRPL9, MRPS10,
MRPS11, MRPS12, MRPS14, MRPS15, MRPS16, MRPS17, MRPS18A, MRPS18B, MRPS18C, MRPS2, MRPS21, MRPS22, MRPS23, MRPS24, MRPS25, MRPS27, MRPS28, MRPS30, MRPS31, MRPS33, MRPS34, MRPS35, MRPS5, MRPS6, MRPS7,
MRPS9, MRRF, MRS2, MRTFA, MRTFB, MRTO4, MS4A14, MS4A4A, MSANTD2, MSANTD3, MSANTD4, MSH2, MSH3, MSH5, MSH6, MSI2, MSL1, MSL2, MSL3, MSLN, MSMO1, MSMP, MSN, MSRB1, MSRB2,
MSRB3, MST1, MST1R, MSTO1, MT-ATP6, MT-ATP8, MT-CO1, MT-CO2, MT-CO3, MT-CYB, MT-ND3, MT-ND4, MT-ND4L, MT-ND5, MT-ND6, MT1X, MT2A, MTA1, MTA2, MTAP, MTARC2, MTBP, MTCH1, MTCH2, MTCL1,
MTCL2, MTCP1, MTDH, MTERF1, MTERF2, MTERF3, MTERF4, MTF1, MTF2, MTFMT, MTFP1, MTFR1, MTFR1L, MTFR2, MTG1, MTG2, MTHFD1, MTHFD1L, MTHFD2, MTHFD2L, MTHFR, MTHFS, MTHFSD, MTIF2, MTIF3,
MTLN, MTM1, MTMR1, MTMR10, MTMR12, MTMR14, MTMR2, MTMR3, MTMR4, MTMR8, MTMR9, MTNAP1, MTO1, MTOR, MTPAP, MTPN, MTR, MTRES1, MTREX, MTRF1, MTRF1L, MTRFR, MTRR, MTSS2, MTTP,
MTURN, MTX1, MTX2, MTX3, MUC1, MUL1, MUS81, MUTYH, MVB12A, MVD, MVK, MVP, MX1, MXD1, MXD3, MXD4, MXI1, MXRA7, MYADM, MYB, MYBBP1A, MYBL1, MYBL2, MYC, MYCBP
